# CONGENITAL HEART DEFECTS AND ECTODERMAL DYSPLASIA

Organism: Homo sapiens
Source: Rat Genome Database disease ontology annotations
Evidence codes: IAGP association of genotype and phenotype

Genes annotated directly (1):
- PRKD1 (protein kinase D1): IAGP from ClinVar; IAGP from OMIM; IAGP from ClinVar PMID:25741868; 1 more

Identifier: DOID:9004191
Synonyms: CHDED; PRKD1-related condition
Parent terms: is a congenital heart disease; is a ectodermal dysplasia
